GO term: ventral spinal cord interneuron fate commitment
Species: Gallus gallus
Database: Gene Ontology annotations
Description: The process in which the developmental fate of a cell becomes restricted such that it will develop into a ventral spinal cord interneuron. Ventral spinal cord interneurons are cells located in the ventral portion of the spinal cord that transmit signals between sensory and motor neurons and are required for reflexive responses.
Identifier: GO:0060579
Parent terms: is a neuron fate commitment; is a cell fate commitment involved in pattern specification; part of spinal cord dorsal/ventral patterning; part of ventral spinal cord interneuron differentiation
Aspect: biological process
Evidence codes: IEA electronic annotation

Genes annotated directly (3):
- ASCL1 (achaete-scute family bHLH transcription factor 1): involved in, IEA
- DLL4 (delta like canonical Notch ligand 4): involved in, IEA
- FOXN4 (forkhead box N4): involved in, IEA
